GO term: intraciliary transport involved in cilium assembly
Species: Mus musculus
Database: Gene Ontology annotations
Description: The bidirectional movement of large protein complexes along microtubules within a cilium that contributes to cilium assembly.
Identifier: GO:0035735
Parent terms: is a intraciliary transport; part of cilium assembly
Aspect: biological process
Evidence codes: IBA biological aspect of ancestor; IEA electronic annotation; ISO sequence orthology; ISS sequence or structural similarity

Genes annotated directly (7):
- Cep131 (centrosomal protein 131): involved in, IEA; ISS; IBA; ISO
- Dync2li1 (dynein cytoplasmic 2 light intermediate chain 1): involved in, IEA; ISS; IBA; ISO
- Ift56 (intraflagellar transport 56): involved in, IBA
- Ift74 (intraflagellar transport 74): involved in, ISS; IBA; IEA; ISO
- Ift81 (intraflagellar transport 81): involved in, ISS; IEA; ISO
- Pcm1 (pericentriolar material 1): involved in, ISS; IEA; ISO
- Ssx2ip (SSX family member 2 interacting protein): involved in, ISS; IBA; ISO
